Transcription factor: HNF4A (hepatocyte nuclear factor 4 alpha)
Species: Homo sapiens
Database: ChEA3, ReMap ChIP-seq library
Content: genes near the strongest ChIP-seq peaks of the factor, merged over experiments

Putative targets (1453):
CIRBP, MIDN, CIRBP-AS1, IRF2BP2, FAM174C, ATP5F1D, UPK2, BCL9L, MIR4492, APOC3, APOA4, CBARP, LINC00184, RN7SL688P, APOA1-AS, EFNA2, APOA1, LSM4, PGPEP1, EHD1, RN7SL513P, MIR5188, SDC4, MIR192, MIR194-2,
UBC, MT-TG, MT-CO3, MT-ND3, MT-ATP6, MT-ATP8, MT-TK, MT-TR, MT-ND4L, MT-CO2, MT-TD, MT-TS1, MT-ND4, MT-CO1, MT-TY, MT-TC, MT-TN, MT-TA, MT-TW, MT-TH, MIR194-2HG, MT-TS2, MT-TL2, MT-ND5, MT-ND2,
MT-TM, MT-TQ, MT-TI, MT-ND1, MT-TL1, MT-RNR2, MT-ND6, MT-TV, MT-TE, MT-CYB, TTC31, RNU6-927P, CCDC142, BCL3, MRPL53, MT-RNR1, MT-TF, MT-TT, MOGS, MT-TP, HNF1A-AS1, HNF1A, SMAD3, TMBIM1, MIR6750,
WBP1, NR1D1, LRP1, INO80B-WBP1, INO80B, HES1, ABALON, STAT6, GDF15, DUSP6, MIR8085, MIR26B, DHRS3, SYS1, NEAT1, MIR6749, TNS3, LINC01348, CTDSP1, SYS1-DBNDD2, NCOA4, SCARB1, BCL2L1, EFNA1, HEXIM1,
ZFP36, HMOX1, MIR4530, AHCY, MIR6513, NHERF1, MIR3615, PRR15L, VIL1, LBX2-AS1, SHROOM1, ROCK2, ETV4, DUSP1, NR2F6, PLCD3, PLEKHG2, LBX2, GASAL1, RNU7-195P, ACBD4, SLC38A3, HS1BP3-IT1, SLC50A1, CD7,
CEBPA, CEBPA-DT, RTKN, MSL1, PIM3, NTRAS, TMEM72-AS1, MIR4505, CBLC, RASSF4, MISP, HEXIM2, MIR6821, BMF-AS1, PNPO, SP2-AS1, SECTM1, MIR3189, MIR3188, SLC22A7, ID1, ZMIZ1, JUND, DEPP1, ZMIZ1-AS1,
APOE, LINC01637, FTH1, RN7SL215P, MIR3193, RN7SL391P, TNFRSF1A, TRIP10, GPR108, KRT18, MIR6791, LRP5, CHKA, SLC16A5, KRT8, XBP1, LINC00880, ZBTB7B, GNAI2, CAPZA2, SNRPD3, JUP, ACSL5, ACY1, MIR5787,
ABHD14B, MIR1288, GUCD1, VAMP5, PCK1, SLC34A3, ACP2, FUOM, LRP1-AS, RNF215, APOC1, RNU6-564P, NR1H3, SIAH2-AS1, TOMM40, ABHD14A-ACY1, PCGF1, RNF224, PGAP3, CDK5RAP3, IL17RE, RNU6-287P, DPM3, CYSRT1, PCBP4,
MIR3646, IFRD2, CTSB, RNF208, TERF2, FZD5, SOWAHA, C3, CASC19, SIAH2, SNORD3J, LAMA5, TMEM37, ANKRD40, PRCC, HNRNPF, AIFM3, MTFP1, C1RL, MLF2, MIDEAS, RNF181, MED29, MRPL24, RNU6-485P,
PNKD, PAF1, PTMS, METTL27, C1RL-AS1, NAA80, AAMP, HYAL3, ABHD14A, LENEP, EPAS1, AXIN2, MIR612, MIR6872, LSMEM2, SEMA3B, RNA5SP192, TNRC18, SEMA3B-AS1, LTBR, HNF4A-AS1, ABCC3, CKS1B, SHC1, MIR4258,
MYH9, TUBB4B, LINC01132, ERBB2, IGSF23, DDB2, TBC1D14, AMPD3, CREB3L3, TRIM47, MIR4692, VEGFA, FAM222A, ALDH2, PANDAR, BMF, KDM6B, LAG3, HDHD3, FLAD1, ATG2A, PER2, RNU6-384P, ADM, TRAF7,
ASPSCR1, CDKN1A, SNHG19, JAGN1, RNU6-20P, SNORD60, PPP2R5B, CTDNEP1, ELP5, ADORA2A-AS1, LIME1, PTP4A1, ELF3-AS1, LINC00671, SLC2A4RG, FOXQ1, OCEL1, PDLIM2, GABARAP, LINC01970, PRAP1, SMAD7, PPP1R9B, ZFP36L2, ACTN4,
AGT, GNAT1, FOXF2-DT, AGXT, PHF23, MIR3944, GSE1, SCNN1A, ZNF775, TLX2, LINC01126, SERPINE1, DEAF1, TST, MYO18A, TSKU, FLNB-AS1, UPB1, P3H4, CMIP, RBP5, FKBP10, GPR137, WWC1, MIR6787,
PPARA, MIR21, FGFR3, RNU6-1128P, TOB1, HSD17B1, MPST, APOA5, SEPTIN8, G6PC1, EPHX2, ERF, CHRNA2, USP39, GSK3A, SGK2, MIR4651, SAMD14, RRBP1, FOSL2, ECHS1, CLSTN3, IQCN, RN7SL636P, SLC25A5-AS1,
AGPAT2, UROC1, LINC01554, TMEM150A, LINC02028, PCBP1-AS1, RN7SL126P, RAPGEF5, LINC02453, SLC39A14, TBC1D22A, SLC25A5, PCBP1, CDK3, TOB1-AS1, CCDC85C, BAD, RNU6-450P, CHD9, RPS21, FRMD8, LTBP3, PTK2B, RNA5SP429, NOTUM,
TRIM35, HEXB, COASY, GPD1, GSN-AS1, ACTMAP, CERK, ESRRA, JUNB, SNRPA, TRIB3, TCEA2, HM13-AS1, CARD10, MIR6775, SOX18, BANF2, ARAP1, DVL2, ELF3, MIEN1, NDOR1, AGFG2, TMEM203, SDC1,
MLLT10, TECTB, MIR6715A, KCNK4, TJP3, ACOX1, ENC1, C1orf210, TEN1-CDK3, TEN1, SLC25A13, MIR4728, MYL12A, CHST13, SLC16A3, STARD10, GRB7, ZMYND8, VAMP8, SKIDA1, GGCX, RNU1-88P, MTUS1, IRF2BPL, SYNJ2,
CIMIP2A, CDH1, CATSPERZ, GALE, AHSG, RXRA, TMA7, CCDC51, GAMT, TPRN, FGA, SLC25A45, PDXP, CDC42EP1, IER2, STX10, RNU6-919P, UPP2-IT1, TMEM88, TM4SF1, ASS1, TM4SF1-AS1, HYAL1, CDC42EP4, GPRC5C,
ZKSCAN1, ACTB, MSMB, TAT, MMD, RNASE8, MCRIP2, METTL26, LAMA5-AS1, BCAM, NAGLU, ATRIP, MIR5684, FAM50B, WDR90, KLF6, RN7SL445P, TAT-AS1, LAMB2, LINC01273, ETFB, TTYH3, APOA2, BICRA-AS1, H6PD,
RNU6-961P, RPL18, PRDX2, NDST1-AS1, LRRC25, ZNF19, RN7SL328P, SPHK2, ARHGEF40, NDST1, IL17RC, NDRG2, TRIM29, SLC11A1, RPL29, PLEKHG3, MIR7854, CORO2A, RARA-AS1, RN7SL140P, TOMM40L, ORMDL3, CEBPG, SPRED2, DCAF11,
MLX, PACSIN3, PLXNB1, REPIN1, THRSP, OAF, CYB5B, CYB5D1, NRL, CLDN7, ZNF487, RNU6-1061P, SOX13, RNF114, PLEKHG6, IDNK, STPG3, CLRN3, CHMP1B-AS1, TLE3, PCK2, EPHA2, SYNJ2-IT1, NAT9, TOB2,
MIR5187, MAP1LC3B, USP2, CAMK2N1, MIR4491, SLC38A12, USP2-AS1, EBNA1BP2, PAOX, MYL12B, COL27A1, ALAD, SERPINA3, SMARCD1, KLF16, TMIGD1, ISG20L2, MIR661, TMEM270, OSGIN1, PYGO2, RN7SL123P, RNU1-70P, BORCS7, CITED2,
BORCS7-ASMT, KCTD14, IRF1, ANG, DAZAP1, CBX4, RNASE4, C1R, UQCRHL, MTARC2, ALDH3A2, METTL25B, CHMP1B, TMEM125, STPG3-AS1, MALAT1, DOLPP1, SEMA7A, WFIKKN1, MIR1199, HYAL2, SLC25A25-AS1, SLC13A5, RNU6-1031P, KIAA2013,
CLDND2, MISP3, TBX10, VTN, RAB8A, FTL, SEBOX, DNAJC25, DNAJC25-GNG10, PER1, MIR6784, SBF2, DBP, SLC51B, RN7SL380P, RNU6-882P, GPX4, BCAT2, EIF4B, TMEM105, LINC02288, EPCAM, SARM1, ERGIC1, FUT5,
PNMT, INHBE, RNU6-532P, BTBD19, SLC7A5, ACOX2, MVP, MAFK, LINC01762, SNORA14A, INF2, GLI1, CXCL17, MGAT1, PRDX1, NHSL3, FBXO31, EPB41L4B, MIR4775, NELFB, RN7SL385P, TUFT1, C15orf62, RREB1, AJUBA,
B4GALT1-AS1, GGT1, SACK1E, RN7SKP119, FCER1G, ARID3A, RNU6-1311P, B4GALT1, NUDT8, NDUFS7, CYB5R3, CEBPB, POLR2E, HSP90AB1, EEIG1, COX14, IRF2BP1, PFN1, SPATA2, ETS2, SNTB1, LIMK2, RN7SL786P, CIDEC, GSDMB,
TRAM2-AS1, TRAM2, CARHSP1, C11orf24, VAC14-AS1, SPAG9, CCDC71, CYP17A1, RNASEH2A, PAGR1, CGN, SPAG7, ACHE, DYNLT4, ENO3, RNU6-495P, CEBPB-AS1, ZNRD2-DT, ZNRD2, PIP5K1C, KCTD17, MAB21L4, UFSP1, ABCB6, SMLR1,
LZTR1, PRXL2A, CRYBG2, LYPLA2, TRIM65, IL1R1, CIC, LRRC3C, TPX2, MIR6864, GCHFR, CHMP4B, NR0B2, SNHG16, EXOC3L4, PEDS1, MIR4723, PEDS1-UBE2V1, CSNK1D, MIR6865, MIR6883, RNA5SP448, ZNF341-AS1, MIR6740, SNORD1C,
TINAGL1, ALAS1, SERPINB1, ERBB3, DCTPP1, ZFAND3, SERPINA5, MAZ, DDIT4-AS1, MOGAT3, SH3BP1, SRC, TMPO, TXNDC11, FAM89B, SNORD1B, DNASE1L3, MIR6843, AP2S1, RAB17, PRRT2, DGAT2, MIR554, SNORD1A, C19orf67,
PLOD1, MED11, LINC01714, SERPINA4, RHOF, CLU, MGAT4B, SEMA4B, SQSTM1, TNIP1, MIR126, LINC00881, RN7SL346P, TMEM78, NIPSNAP1, ZNF787, NQO2, LINC01011, AHNAK, COQ8B, SETD1A, ZPR1, PIM1, TCAP, SMYD5,
CYGB, GALK1, PLCB3, C20orf204, SGCA, RNU6-608P, BAX, LPP-AS2, SLC29A1, AKAP1, DDIT4, ANXA2, LINC01089, MIR1915HG, SLC37A4, VMA12, CABLES2, OLMALINC, TMPO-AS1, KIF12, POLDIP2, HMGN4, RNY3P16, H4C8, ACY3,
BICRA, CUEDC2, SLC27A5, MIR324, RPS25, GPR62, CYP17A1-AS1, SEPHS2, RNU6-317P, UNC93A, FITM1, C8orf58, PPTC7, PA2G4, SLC2A2, TMEM278, LUC7L3, CCN2, ANKRD65, SETD1B, NUAK2, RNU6-971P, LGALS1, TRAPPC4, RN7SKP223,
TUSC2, LPP, SLC25A20, SAMD1, PRKCD, MIR6745, NEURL2, PSD4, CXXC5-AS1, ITPKC, MAT2A, MIR1915, CD4, NRSN2-AS1, PALM3, ZNF444, NKG7, SAP25, RIPPLY1, CTSA, ECH1, RN7SL163P, PNPLA2, MRPL20, BCAR1,
VAMP2, ZCCHC14, MGST2, IFT88, RNU1-7P, PDLIM5, LINC01485, MIR146B, RNU6-468P, VDAC1, COLCA1, CEACAM16, CD248, C2orf72, RNU6-758P, TMEM120A, MYADML2, MPRIP, AOC3, HDGF, CASC3, SOWAHC, LGALS8, RNASE7, TRMT112,
PRDX5, EHBP1L1, RNU7-103P, RNU6-236P, ZNF3, LINC01564, LINC01702, SEPTIN10, SLC35D2, RN7SL470P, PLEKHA6, PYGL, NAB2, F5, RPL41, GPBAR1, LINC02139, PTPRH, LIPE, ANPEP, RNU6-128P, DPP4, MYMX, POR, PARD6B,
MIR6069, NDUFC2-KCTD14, TMEM80, TMEM63A, RN7SL657P, PPP1R14B, LINC00870, ATP9A, ATP5MGL, EPHB4, PAQR7, SPATA25, CXXC5, CXADR, NRSN2, GLRX, ARL2, ZNHIT1, ARL2-SNX15, INAVA, SMIM14, SEC14L2, RFK, MADD, SLC39A4,
TREX1, AP3D1, PSME1, RNU5E-6P, ATP7B, SLC25A11, SLC12A9, CALY, SKI, NDUFC2, ZNF362, GPT2, LINC01767, AIFM2, GAPDH, SPATA20, RNF167, PLOD3, AP4M1, LINC01977, PTPRF, GNA11, ALG11, MIR5093, SULT2B1,
ZC3H10, DOT1L, SRRT, MTSS1, RNU5E-4P, HSD3B7, MIR6879, SNORA52, ATG9A, RNA5SP44, ANKZF1, ESYT1, MCM7, COPS6, KIF22, PSMD1, RN7SL416P, RAB26, CHAD, DPP9, MIR6769A, ANXA9, NEMP1, LINC01173, SH3D19,
RTN4RL2, SNORA50C, MLXIPL, PPP1R37, ZFAND2B, LGALS2, WBP2, ST3GAL2, MIR106B, MIR93, MIR25, ORAI3, SNORD104, LINC00844, MMAB, SNORD42B, STX1B, FOXP4, MIR4645, PXMP4, CRACR2B, SNORA80C, SNHG25, SPRY4-AS1, SNORD4A,
RPL23A, SNORD42A, SNORD4B, FUT3, PIDD1, MANSC1, PROC, PRDM10, TIE1, CXCL16, NEK8, PPP1R15B, RPLP2, APOB, PRDM10-DT, CLDN2, ZMYND15, ADSS1, MIR3128, MYORG, RAB34, LINC01770, MIR1229, MRPS23, MGAT2,
MIR3909, BABAM1, PLLP, EPS8L2, RPL36AL, SPRY4, DUSP9, DLG4, ABHD17A, LINC00570, HP, PBXIP1, SERTAD1, HINT3, HNRNPL, DHX8, VWA1, TLCD1, IL40, FOXP4-AS1, APOC4, APOC4-APOC2, HSD17B2, LINC00479, ZSWIM1,
CDC42BPG, MVK, AXIN1, RAPGEF1, PYCR1, IL27, RN7SKP214, GEMIN7-AS1, RSAD1, RN7SL750P, MIR4710, PTGR1, CCL20, SACK1C-AS1, SREBF1, ARFGAP2, MIR4687, HPR, RASL12, RNU5E-1, RFFL, SAE1, EIF6, KBTBD13, MMP20,
CPSF1, ASB13, CRIP3, ASAH1, ZNF516, TTC6, PLXNB2, MIR6747, USE1, STX4, RAB43, CLDN9, MIR6854, LINC00112, MFRP, BBC3, EEF1G, PLK3, LINC02331, FOXA1, MILIP, MMP15, MAFG, LINC01460, TM4SF5,
KISS1R, LINC01991, ZNF516-DT, COX19, MIR4761, LINC00482, ZC3H4, SCD, MCM5, H1-0, MYL11, TBC1D10B, MAT1A, UPK3A, PSD, CXCR5, IL22RA1, C2orf68, RNU4ATAC15P, PEBP1, VSIG10, WWC2-AS2, ENTPD2, SPACA4, ACAA1,
NR1I3, RAB4A, DOK4, MIR4783, WWC2, ARHGAP12, PROCA1, TECR, CNNM3, EPN3, ZNF771, SERTAD3, MIR4669, CALML3-AS1, HMGCS2, WNK4, IFFO1, RNF43, KDF1, MIR3190, MIR639, CARINH, DNAJB1, NECTIN2, EMC9,
SEC24A, RFC2, HPCAL1, RNA5SP40, AURKB, ZNF22, RN7SKP237, LINC00847, SCYL1, CAMK2G, GCAT, SACK1C, COBL, GLTPD2, GP1BA, PTTG1IP, C1orf220, ZNF367, ITGB2-AS1, MIEF1, TTBK1, WDR54, STIM1, PRCD, HSD17B11,
KLHDC8B, DRC10, SNX15, AMDHD2, TMEM253, TSEN54, TPCN1, ARMC7, RN7SL549P, MIR6875, MYD88, C2orf81, CASKIN2, C12orf43, IL11RA, RN7SL551P, VMO1, LGALS8-AS1, RNU6-147P, SLC9A8, CNNM3-DT, ADAP1, AUNIP, NOTO, RNU6-880P,
REXO1, SLC7A7, ATP6V0C, SAR1B, ST6GALNAC2, MRPL52, PANK1, RHOB, VPS25, HEIH, ACSS1, TCF7, LINC00543, IFNLR1, VPS28, RIN1, SCO2, KCTD6, ARID1A, MAP2K2, GCLC, ABTB2, TRIM25, ELL, BORCS6,
CCNL2, PIK3R2, ZNF48, TGFBR3L, ZNF22-AS1, ID2, RN7SL811P, TRIP6, ELL2, MIR6849, VSIG10L, SNAI1, MIR1234, LINC00963, LINC00324, CCNL1, DENND1A, CCDC163, C9orf43, MMACHC, LOH12CR2, BORCS5, MIR4647, RIPK4, GDPGP1,
CIB1, IGF2BP1, SUOX, SNAPC2, MIR378H, LRRC8A, CCDC9, AVPI1, NDUFS8, ANKRD40CL, SCARB2, HES7, FAM47E, SYNGR2, PRM3, IKZF4, PHF5A, MAP2K7, ALDH3B1, PRM2, KYAT1, MIR8059, SLC25A15, ATP5PD, TBCCD1,
ZFP36L1, SEMA4G, SCARNA17, SH2D3A, LTC4S, SNHG22, SPATA2L, HM13, LINC01558, ACAA2, CCND1, MIR7703, ACLY, FUT6, DQX1, ACO2, FBLIM1, ODAD4, MIR629, CERS2, LINC01836, GLDC, CALML3, MIR608, NPAS2,
CA11, PON2, USP19, TYMP, SNORD118, BATF2, ASB4, TMEM107, TNP2, CRK, LINC00886, MRPL38, MOGAT2, DDC, CCAR2, IMPA2, NFATC3, LASP1, SPOPL, ECE1, SYNPO, ACADVL, POLE3, CNPY4, LINC02538,
TAF6, CPNE6, LRRC75B, TNFRSF12A, LRRC8D, SH3BP2, TYSND1, DHCR24, MIR33B, TRIM14, MINDY1, CIMIP4, PRM1, NOL12, PRUNE1, MIR939, ZNF217, CLDN6, DSP, FBXL15, TMEM184A, MIA, MIA-RAB4B, SEPTIN1, KHNYN,
MIR3175, MIR6777, TXNIP, MYPOP, ATXN1, GPRC5A, COMTD1, LINC01270, H2BC10, ZNF408, UQCRQ, ALOXE3, EEPD1, MIR4309, POU2AF3, ARHGAP1, CST3, MIR7113, RN7SL200P, AMBP, SLC43A1, PRLH, MBNL3, LLGL2, LINC02323,
ID2-AS1, KHK, TPGS1, CD151, BCL6, PSMC3IP, TICAM1, C11orf52, MIR6814, SLC47A2, EGFL7, SIVA1, NAV2-AS3, MYCBPAP, MIR3614, TMEM86B, ADD3, ARHGEF1, RTL10, GNB1L, RNF31, GDF9, HOXA4, DNAAF2, CCDC57,
PAX8-AS1, PHB2, VAV2, ABHD8, EMG1, FKBP2, BCYRN1, H3C8, FABP1, BANP, MIR4691, RNU6-23P, MAN1A1, LAPTM4A, RNF185-AS1, PALM, SUPT4H1, DDA1, PRR14, COA3, PSME2, HOXA-AS3, CNTD1, CCDC34, GRK2,
RMDN3, MIR7150, MYOM1, TMEM143, RNF157, PIGC, TRAF4, AOC2, ACSF2, RBCK1, HNMT, TGOLN2, MIR6886, SNORA59A, FGB, SYNGR4, ZNF629, TEF, LINC01979, CLIP2, NDUFB10, AFP, RN7SL681P, ASAH2, MPRIP-AS1,
APOC2, MBLAC1, FAT1, THOC6, SNORA10, RN7SKP259, C10orf95-AS1, CBLN3, SNORA64, LINC00523, SAPCD2, RPS2, RHOC, MIR3127, SNHG9, HJV, HCFC1R1, FBRS, RN7SL79P, LINC01220, ABHD6, SNORA78, RNASE13, DNAJB11, AGRN,
CPVL, FCHSD2, CIMAP1B
